Organism: Homo sapiens
Source: Enrichr library Rummagene signatures
Set type: gene sets mined from supplementary tables of open-access papers
Resource: https://rummagene.com/

Labelled down (754):
TMEM176B, GPATCH2L, CSE1L, CENPB, ZBTB35, STAT3, USP53, HNRNPA1L2, SMS, ELOB, USP22, SNRNP48, NCAPG2, DAZAP1, DLAT, COQ9, RANGAP1, GNG12, GLOD5, PRIM2, MTAP, SMC4, BASP1, SEZ6L, FAM90A24,
BOP1, SAFB, ANAPC5, UBE2J1, HMGN2, CNR1, COPE, FARP1, DNMT1, NBEAL1, HNRNPA1L3, NLGN4Y, COMMD9, MTDH, GNPNAT1, CCDC174, EML4, TSPAN14, SLC8A1, IGFL4, BTBD2, KAT5, SESN3, CDCA7, MPI,
NEURL1B, SPAG16, PTTG2, MT-ND2, RCC2, PTPRN, WARS1, CUBN, TSLIG3B, PSMD1, ANKHD1-EIF4EBP3, TTYH3, ST8SIA4, HNRNPA1, POLR1F, WDR5, TFCP2, RNF26, HSPA4, TOLLIP, IRF3, SCO1, SNX11, ZC3HAV1, CSNK1E,
PLK1, DTX1, CD2BP2, EPB41L1, SPG21, LDLRAD4, SLC5A6, FAM8A1, ABI1, MRPS23, TRIM24, ACTA1, PHKG2, ANGPTL6, CCT5, CCNB2, SEMA6A, SUV39H1, INTS4, STX6, PPM1B, ERCC5, PCGF1, NFKBIA, CENPW,
BFSP1, SENP1, FAM90A23, TAB2, PHLDA1, STX19, CYTH2, GNA13, BORCS8, RDH14, KIAA0586, CCDC3, DHX30, BTN2A1, AFDN, NR2C2AP, NUP188, SNX5, ELOVL2, TPX2, PIK3C3, NGEF, ZNF219, ARMH3, FBLN1,
SEH1L, LBR, DHRS11, UQCC1, CXCL1, BUB1, PPP3CC, SYNE3, CLN6, UBE2C, PML, DCTPP1, CISD1, MAFB, PHLPP1, ATN1, PIGK, IMPA2, KMT5A, RTTN, HSP90AB1, SLIT1, TMEM235, TRIM25, ARHGDIA,
NAT10, AKAP13, FBXL18, DDX1, CDK5RAP1, CCT2, LRIT3, TMEM203, TWIST2, MAPRE2, PTDSS1, POPDC1, CUX1, SFPQ, NDUFS2, INTS1, ZNF260, TASOR2, DENND11, B3GLCT, FAM78B, GFRA1, HMGA1, CTNNBL1, NSF,
ICE1, RIGI, SRD5A1, ZNF335, PIGU, CAPN10, DDX39A, CDC20, PDXK, MADD, FAM90A5, CNBP, PSMB11, DPY19L4, DPYSL5, DIMT1, RPA2, FAM107A, TRAPPC9, CABIN1, BTN2A2, DAAM2, CCNB3, SRFBP1, GTF3A,
MPZL3, SDHB, WDR36, SPARCL1, HDHD5, GNG4, SETSIP, ZNF346, MRPL3, CISD2, ZFP41, UBE2L3, DEPP1, CCDC6, MYLIP, ASS1, ABCA7, MAGED2, CHAF1A, PROSER3, FBLL1, IGFL3, TJP1, NDC80, TRIM28,
ASB1, OXCT1, TTLL12, FKBP1A, SIX5, NF1, WDR12, ABCA12, GFUS, TTYH2, OGFOD1, THADA, URB1, GADD45A, FAM90A12, NUFIP1, PARPBP, PHB1, TXN, FOXO3, BRCA1, HADHA, EIF6, FLYWCH1, RNASEH2A,
TRIO, ATG5, PGM1, UBQLN1, DCAF17, IGFL2, MYO1A, ARFIP1, PCDHB16, CLPB, CALML4, ZYG11A, AHCTF1, DHX37, FAM149A, ITPKB, TULP4, ASNS, ACSBG1, SORD, HCFC1, TUBGCP2, DPM2, EEPD1, HGS,
SKA3, PPP6R2, EEF1A2, ETV1, LDHA, KBTBD11, ZXDB, ACACA, FAM90A22, POLRMT, CRB1, ATIC, PNPT1, SNURF, RXRB, RAN, EXOSC5, UCHL5, HYOU1, NSMCE4A, VEZF1, SNAPC5, SNX29, HK1, ZNF664,
CHEK2, GINS1, BTN2A3P, FAM90A16, ZNF592, KCNIP4, SULT1C2, WEE1, COL4A1, HIVEP1, STUB1, FAHD1, PRC1, SAMD4B, LIPA, TRAP1, AFG1L, PI4KB, FRG1, NABP1, FKBP1C, RRM1, MBD2, COPG1, SF3A1,
IQGAP3, TMEM106C, TIAM1, VAMP7, SCHIP1, CMTM4, GPN3, HTR2B, ITPR2, EMC2, UTP4, FAM90A20, SCAF11, LAPTM4A, SLAMF1, AR, SMG1, POP1, NUDT3, KBTBD7, STAT1, IPO4, MGP, PTPN14, ZEB1,
VWA8, ZCCHC10, NLE1, NUP42, DIDO1, CDCA7L, SART3, GEMIN2, LUC7L3, PFN1, RALY, FAM90A13, NCOA5, RNF187, NPLOC4, MIA3, FAM90A14, RASL10B, APLP2, RAD50, ADCY4, ATP5MC2, ORC4, GTF3C5, FAM90A26,
TRMT10C, PCDHB14, PFKP, SP3, ABCF1, WDR35, TBCD, FDXR, NOL12, C2CD2, RABGAP1L, GRB10, OMA1, EPHX1, CNNM3, ATF4, MNX1, ELL, PTPA, GTF2A2, PTP4A1, NIBAN3, POLR1B, TP53, FXYD3,
CWF19L2, MLF2, MELTF, ANKHD1, GCN1, HELZ2, IPO7, FAM90A1, KPNA1, SLC38A6, GJC1, FAM90A18, SERPINC1, ADK, GRIN2D, KHSRP, JRKL, CDC25B, PSMC4, ZNF787, PRMT5, ACTB, RBM14-RBM4, TMEM254, FAM90A9,
GTPBP1, NID2, GRIA1, KIF22, ANKRD17, SDHA, CWC27, NGLY1, RNF13, EIF2B3, SLC7A5, HBS1L, ATXN3, BIRC5, RBFOX2, HNRNPDL, RAP1B, KIF18A, LRP8, ITPRIPL2, SLITRK4, ZXDA, FAM90A19, IQCE, IL17RD,
CIB2, HAT1, CENPU, DDI2, ACTA2, ANK3, E2F4, NDUFS3, BMPR1A, BRD4, CCDC57, PKD1, NCSTN, PRRX1, AASDH, DDX10, GPHN, MCM3AP, FANCA, KIAA1671, CEBPB, RPL18, FAM90A2P, QKI, HYPK,
MPRIP, RSL1D1, SFXN4, RFC4, TNRC18, BLM, NLGN4X, PSMD14, DDX28, ARPC2, PACRGL, PIP4K2B, REP15, GLI3, SF3A3, SARM1, STK26, FARSA, POLD3, PIK3C2B, SSRP1, CXCL3, RHEBL1, RNF130, RBM42,
EVI5, AQP1, UFM1, CDK5RAP2, KIF26A, SMARCB1, KALRN, METTL15P1, UBE2L5, WDR74, TMTC4, C1GALT1, TEAD4, CDCA8, CTSC, RDM1, GMIP, CACNA2D3, HSP90AA4P, BMP5, CD81, ME3, NKAIN3, AGPAT5, PTPRF,
TOMM34, SNRPE, SNX29P2, METAP2, PPIF, ATF1, SH3BP4, N4BP1, CCDC102A, EFCAB8, PRRC2B, POC1A, CNIH4, CREB3L2, PTTG3P, PAM16, HNRNPUL1, CCL2, ECE2, ARHGAP5, FAM90A7, UBAP2, MAP3K20, KCNJ14, TBC1D14,
MAP2K5, RNF150, SLC25A38, HSP90AB3P, GFER, CCDC34, SEC16A, CDK6, FNBP1L, TPTEP2-CSNK1E, KCTD3, RPS6KA2, CBX3, EPB41, NOMO1, DOCK4, PCLAF, BCAT1, PPP6R3, NOMO3, RYK, SIPA1L3, PHB2, VPS29, MCUR1,
ATR, YWHAG, UNC5B, NAP1L1, RNF167, EDA2R, UBC, MGME1, GMFG, ZNF618, GPR158, PTTG1, DDX49, SETDB1, HLA-DOA, TSEN15, TMEM50B, TANC1, EIF3B, RPS19BP1, COX5A, COL23A1, RPL28, C5, LIG1,
MROH8, MGAT5, VPS13C, PKD2L1, CKS1B, CCT4, MSMP, PSMC1, INTS9, MDC1, BANF1, LDLRAP1, YKT6, TTC5, SOCS4, ACTG2, CXCL2, ANO6, FAM90A15, CARM1, LAMB1, PLAAT5, INTS7, MDFIC, HADH,
SSBP3, CSNK1G2, ANP32E, AMPD3, FAM90A8, SFMBT2, RABGGTB, LYSMD3, SUPT6H, PHF14, PFDN4, BSG, HEATR1, EGR1, GHDC, FOXP4, METTL21A, BAG1, SLC44A2, SELENOS, LSM4, PMEL, ANKRD13A, RBBP4, NTSR1,
NOL10, WDCP, ARHGEF4, CEBPG, SPATA18, FOXJ3, SEC11A, MT-CO2, PTRH2, SAE1, ZNF473, ABHD4, MT-ND4, KCTD15, HCAR1, CYFIP1, F11R, ZNF146, BST2, RAB7A, CASZ1, SLC9A4, CNPY3, HSPD1, PELP1,
MTFP1, CEP290, EPS15L1, IDH3B, PIP4K2C, ZNF780A, ZFAND3, NOMO2, CHRDL1, ACADSB, IARS2, PPP2R1B, SNRNP200, MEIS1, PPP4R2, BRCC3, TFG, TRMT1, AATF, TMEM131L, ARHGEF2, LY6E, MMGT1, KCNMA1, STOML2,
ACOX1, PRIMPOL, MYNN, TMX2, COMMD4, EXOC6, COLGALT1, RPA1, FAM90A27P, CREBZF, SET, HTR3A, FAM90A17, RAP1BL, MLX, FAM90A10, FAM53B, PRPF38B, HSP90AA1, HM13, SP4, EIF4B, PGPEP1, MRPS17, TRAPPC4,
NDUFAF2, TGFB3, STAG3, NOSIP, SMC2, SHC3, SOAT2, PARN, YPEL2, RBM14, BMS1, C1QTNF7, TNS1, APEH, MAN1A2, ABLIM1, NME7, PARL, RNF208, METTL15, SCN4B, GEMIN4, MTHFD1, SMG6, ARPC4,
MDH1, SLC2A8, CAD, SLC37A4

Set: PMC4669786-cddis201510x8.xls-Down AICD Vs CTR Unpaired ttest-Unnamed 1
Study: PMC4669786
